Organism: Homo sapiens
Source: Gene Ontology annotations
Aspect: biological process
Evidence codes: IEA electronic annotation; IMP mutant phenotype

Genes annotated directly (2):
- C3 (complement C3): involved in, IEA
- CR1 (complement C3b/C4b receptor 1 (Knops blood group)): involved in, IMP (occurs in B cell) PMID:11981823

GO term: positive regulation of activation of membrane attack complex
Any process that activates, maintains or increases the frequency, rate or extent of the activation of the membrane attack complex components of the complement cascade.
Identifier: GO:0001970
Synonyms: positive regulation of activation of MAC; positive regulation of MAC assembly; positive regulation of MAC formation; positive regulation of membrane attack complex assembly; positive regulation of membrane attack complex formation; up regulation of activation of membrane attack complex
Parent terms: is a regulation of activation of membrane attack complex; is a positive regulation of complement activation
Regulates: positively regulates activation of membrane attack complex
